Organism: Homo sapiens
Source: DisGeNET, all sources
Class: Neoplastic Process

Score below 0.1, mostly text-mined (7):
- BCL2 (BCL2 apoptosis regulator)
- EGFR (epidermal growth factor receptor)
- ERG (ETS transcription factor ERG)
- SMAD2 (SMAD family member 2)
- SPP1 (secreted phosphoprotein 1)
- TSPAN13 (tetraspanin 13)
- OR51E2 (olfactory receptor family 51 subfamily E member 2)

Disease: Low Grade Prostatic Intraepithelial Neoplasia
UMLS: C1168328
